GO term: ubiquitin ligase activator activity
Species: Drosophila melanogaster
Database: Gene Ontology annotations
Description: Binds to and increases the activity of a ubiquitin ligase.
Identifier: GO:1990757
Parent terms: is a ubiquitin-protein transferase activator activity
Aspect: molecular function
Evidence codes: IBA biological aspect of ancestor

Genes annotated directly: enables, IBA (5):
cort, fzr, fzr2, fzy, Pex12
